face
Homo sapiens, Harmonizome dataset GeneRIF Biological Term Annotations

That part of the head, especially of man, in which the eyes, cheeks, nose, and mouth are situated. (BRENDA Tissue and Enzyme Source Ontology, BTO_0003369)

Set type: biological term
Association: gene-biological term associations from literature-supported statements describing functions of genes
Measurement: association by literature curation

Genes (90):
AIMP1, ALDH2, ANK2, APH1A, APOA1, APOB, APOE, APP, ARFIP2, ARL1, BDNF, BIN1, BRD4, C5AR1, CHEK2, CHRNA7, COMT, CSF2, CYP1B1, DHX33, DOK5, ESCO2, ESR1, ESR2, F10,
F8, FERMT1, GCGR, GH1, GHSR, GLI3, GP1BA, GPR39, HMGB1, HSD17B8, HTR3A, HTR3B, IKBKB, IL10, INSIG1, ITGB3, ITPR3, KCNE1, KCNE2, KCNH2, KCNQ1, LDLR, MAPK1, MAPK14, MAPK3,
MC4R, MED25, MLNR, NOTCH1, NPPB, NTSR2, NUP107, OXTR, PIK3R1, PINK1, PPM1D, PPP3CA, PROC, PTH, PTHLH, PTPRZ1, PTTG1, RELA, RRP1B, RSAD2, S100A9, SHH, SIPA1, SLC10A1, SLC10A2,
SLC2A1, SLC3A2, SLC6A4, SULT1E1, TAP1, TAPBP, TAPBPL, TBX1, THAP1, THBS1, TMBIM6, TMEM212, TP53, TP63, TRPS1
